Organism: Homo sapiens
Source: Harmonizome dataset Pathway Commons Protein-Protein Interactions
Set type: interacting protein
Association: protein-protein associations from low-throughput or high-throughput protein-protein interaction data
Measurement: association by data aggregation

Genes (1847):
HMG20B, HNF4A, CDK16, RPL10A, GDI2, FXR1, CNN2, POLR1F, RPS21, CAPRIN1, HNRNPH3, AP2A2, RASSF7, PFKL, USP20, MITD1, NCAPG, PCDHA1, RBM10, GUF1, VIM, TGM2, BTF3, RRN3, ACACA,
PCDH12, SHMT1, DENND5A, PYROXD2, RPL23, CORO1C, DBR1, CLIC2, EXOSC4, DEPDC7, PACS1, ACTL6B, TBK1, PRRC2A, BUB3, PIN1, ZKSCAN7, DBN1, RAD17, RPS7, MRPS34, ZMYM2, DAB2, USP11, YBX3,
NDUFS3, MRPL43, PCDHA12, BYSL, KPNA1, DECR1, SF3B2, ACVRL1, PDAP1, CDHR2, CTNNB1, MTIF2, EIF3M, ARAF, PCCB, AZI2, KRT8, ITGA4, HOXB6, HNRNPF, CSN2, MSN, BHLHE40, AASDHPPT, UTP18,
SNRPA, CCDC85B, RING1, RNF138, SIMC1, CYCS, COL4A2, APOE, TAOK1, CACYBP, ILK, GLUD1, FSCN1, GSTP1, CLIC1, CDK20, ARF5, ARID4A, GRK2, GTPBP1, AP2B1, H1-5, GPC4, SIK2, PHC1,
NUCLEOLIN, COIL, PHC2, SLIRP, TALDO1, CDC34, H2BC21, POLR3C, CHRNA4, TMPO, CRKL, RPS13, RPL13A, TBC1D4, CCNH, MYL4, TUFM, NTRK1, APRT, ARID4B, YTHDC2, MME, ZNF510, DDX5, CDC5L,
EWSR1, CBX2, DDX18, SAXO6, SLX1B, PFDN5, PCGF3, MOGS, CSE1L, GAPVD1, ATP5PO, MRPS16, ARNT, KRT18, CBX8, FTH1, SLC25A1, NDUFA5, CAP1, TJP1, HTRA1, LSM14A, VRK3, TNK2, DAZAP1,
PHLPP2, CAPZA1, PRMT5, H1-1, PCDHAC2, CSK, MRPS23, HDAC1, NECAP2, PEG3, POLR2H, CSTA, PPP1R10, CD163, SYNCRIP, TTC9C, ACTA2, ST13, PCDHA9, EIF4G2, ZNF639, SPECC1, YES1, SDHA, CAMK2D,
SCML1, PELP1, ZBTB33, CSNK2A1, FARP1, EPS8, CADM1, CDH23, H2BC7, ALPK3, TOP2B, SSB, FAT1, CLK1, ADAMTSL4, HSP90AA1, JAK1, PGK1, ALYREF, EIF1B, TESK2, IWS1, KANK2, IDH2, EIF3L,
MACF1, ACVR2B, PTPN18, GPATCH4, CELF2, AKR1C1, YWHAE, SF3A3, MRPL15, SRSF2, EFCAB14, RPL23A, ZNF516, EIF4A1, PLA2G12A, PSMD9, ZBTB2, PRKCZ, DDX47, RPS12, RPS20, MKI67, ABCA1, DGKZ, CSNK2A2,
GATAD2B, RANGAP1, DYNLT2B, ESF1, SDE2, AHCYL1, NCAPH, GAR1, SREK1, C6orf136, TRAP1, P4HB, IGF2BP1, ADK, TMED10, ESR1, PCDHGA5, SARS1, AKAP11, SMAP2, ACOX3, HRNR, ENY2, PRMT1, NDUFS1,
UBR5, CDH4, RPSA, CDK11A, PPP3CC, NME1, HNRNPU, ANAPC5, MAP3K11, RAB10, SUDS3, KDM3A, ALDOA, RERE, MIER2, FBRSL1, CDH2, TSN, ITSN2, RPS16, CCT8, PHF12, EPHB1, GEMIN5, LRP5L,
POLR2E, SMU1, PCDH19, OBSL1, USP9X, MRPS31, TRIB3, CAPNS1, DHX38, MRPL41, SAR1B, LRCH2, BAG6, COQ8A, CSNK1E, MYCBP2, PCBP1, AK2, PSMA1, C1orf35, GTPBP4, CDH8, CTTN, RBM12, PIP4K2C,
DARS1, SF3A1, MCM4, POLRMT, CAMK2B, SEC22B, HMG20A, PNN, FGB, RPS11, NDUFA2, MRPS21, EIF3C, CDH9, FARSB, PFKP, BRAF, ADCK1, ADH5, PCDHB10, NEDD4, PSMA7, PROC, DDX46, SCOC,
CAPZB, MCM5, IPO7, HDIP1, MACROD1, TTN, SEPTIN11, PA2G4, CFL1, INPPL1, EIF3I, COPS2, BCAS2, EPB41L3, RPS26, RPS8, AHRR, NOP56, GSK3A, PCDHGB4, HBG1, PDHB, PHF21A, RPL21, HEXIM1,
RPL14, A2ML1, CSNK1A1, DKC1, A2M, RCC1, ME2, PTOV1, KDM1A, MARK3, USP10, RPN1, DLD, LYST, DRG1, PCDHB11, ZC3H15, TBC1D15, CDH20, GOLGA7, BCCIP, NAP1L1, GYS1, TLN1, SLC5A3,
DVL3, RB1, ABL2, DAP3, NSUN2, ATP6V1B2, MICU1, TFB2M, SEC24C, NELFA, ACOT13, CLTA, TAF15, RPS6KA2, RNF111, SART1, GPATCH2, USP12, EPS15, H1-4, PCDHB16, SFPQ, CELSR2, PFDN6, EDC4,
SEC61B, CHCHD1, TYMS, TNRC6B, EIF4G3, ACLY, RPL38, H2BC1, SPRR2E, HS2ST1, TBKBP1, DCTPP1, PSMC5, DDOST, TYK2, PMVK, IGF2R, PCM1, VCAM1, RARS1, ATG4B, MRPL19, H1-10, SIN3A, MARK2,
RPS29, MAPK1, SRSF1, RAB1A, EMD, KRT10, ZNHIT1, FLNB, PUF60, DHRS2, FLOT2, DNAJC9, PML, PTGES3, ACIN1, EIF4EBP3, FNTA, KHDRBS1, PCDHGA8, RAE1, SYNE4, HNRNPL, SDHB, KDM6B, PRKCB,
CAND1, SRI, RPL3, ETF1, UBA5, HOXB9, ERLIN2, NUP93, MATR3, TNK1, MPHOSPH10, ABHD4, TMED9, AP2A1, MIER1, NACA, WDR48, RPL28, CNOT1, RBM25, PCDHGB7, MAMDC2, MARS1, EIF4E2, SNCA,
PCDHA2, SUPT16H, ZNF282, OCLN, NELFB, AARS1, AP3D1, ACVR1, PRKD2, HEXB, GSTK1, FAT2, MAX, YWHAH, KPNA4, PARK7, TAF2, TAGLN2, DYRK1A, RPA1, SHMT2, HEXIM2, RPL12, SRSF6, EZH2,
GMPS, ABCF1, RALY, ESCO2, PCDHAC1, CCNL2, RAB5C, SRSF3, CBX4, CDK9, WAS, CDH19, SPATS2L, TAF1A, TGFBR1, SYK, CUL4B, NOC4L, ACTG2, H2BC3, WFIKKN1, DDX55, PCDHB3, WDR70, SARNP,
APEX1, AGO1, PTK2, PHF11, EPHB2, PCDH15, SCAP, SNRPD3, RPS14, TSR1, HNRNPR, PCDHB5, MLLT3, LUC7L2, H2BC15, PIP4K2A, BCL11B, CDH16, PRICKLE1, TCP1, TNPO1, RAB35, EMG1, VPS35, PCGF6,
NFKBIA, SCRIB, ACAT1, TRIM28, TP53, BLVRB, TRMT6, HNRNPC, NKAPD1, VAPA, CPNE7, MAPK3, XRN2, LYAR, TNFAIP1, PCDHB7, PKHD1L1, RPL30, DCAF1, BMPR1A, MAPRE1, LRBA, GCN1, CCAR1, LGALS1,
CCDC59, NEK11, CCDC124, AHCYL2, EIF4H, STXBP3, VAMP8, TRMT11, VPS26A, MRPS12, PCDHGA12, SPTBN1, CSNK1A1L, EIF2S1, SAP30L, TPM3, SNU13, GALE, POP1, CSNK1G2, SIRT1, PYCR1, COMT, POLR3D, G3BP1,
CDH10, ARHGEF10, PSMB1, SMAD1, IMMT, SEC31A, RPS18, APOBEC3B, GAMT, ANKRD17, PLK4, GSTO1, CRELD2, BROX, FYN, PDE4A, CBX7, ATP5F1C, UPF1, CDH22, ZNF460, TARDBP, L1CAM, ARHGEF1, VCP,
MARK1, RNPS1, SDCBP, NUP210, DDR1, RPS2, USO1, TAF1D, NDUFV2, MRPS28, IER3IP1, PLRG1, SMURF2, DVL2, HNRNPDL, INTS11, CPSF7, TIAL1, NMT1, RANBP1, LMNB1, NOLC1, OLA1, SEPTIN9, ATAD3A,
PCDHA10, PCDHGA6, EIF5B, GCH1, CPNE1, RNF17, PRKCA, DDA1, PRP4K, PCNA, DIS3L2, ANKRD28, GID8, HSPA1B, GSK3B, S100A7, PLEC, YLPM1, KARS1, RPL4, PCDHB15, PARP1, NCF1, NOP10, SET,
TICAM2, PCDHGA10, WDR5, CDK2, RBM39, KIDINS220, SMAD5, WDHD1, FER, CLPB, U2AF1, ACTR1B, SNRPB, PRPF40A, COPS7A, UBAP2L, ARL2, LDHA, PPP2R5D, RPL18A, U2SURP, NOTCH3, DALRD3, BEND3, CENPF,
ACTN4, MRPS11, AUTS2, LIMK1, DDX54, UBE2I, LYPLA1, CDC25B, RPS5, ABT1, SLC25A5, CAPN1, H2AC1, ESYT2, STAT5A, RAC2, FASN, SETD1A, APOBEC3C, FLOT1, SERPINB4, SF3B1, NELFCD, DIMT1, MAP4K5,
EML4, RBBP4, PPID, CCT3, CDH12, RNF126, MARK4, CTDP1, CDH1, BBX, JAK2, S100A14, ELAVL1, ATP5ME, ACVR1B, PCDHGA7, SMARCA5, SMARCA4, SNRPA1, RCOR3, ATF2, CHD3, PSMG1, TXN, PRDX1,
MIF, LARP1, RPS25, FTO, MEPCE, DEK, LUC7L3, CELSR1, ATAD3B, H1-2, DNAJB1, ITGB1, PCBP2, LYPLA2, DNTTIP1, ITCH, GRB2, RPL32, GBP2, ARPC4, RPL7, NUP155, DDX6, PSMB6, SNRPD2,
TUBB2B, NEK9, PSMA6, CDK2AP1, TRAPPC3, SMCHD1, PCDHB13, POLR1B, GPN1, DDX24, DYNLL2, MEMO1, CPSF2, CDK1, DPY30, ARAP1, SLX4, CMAS, RPS6KB1, LARP7, RNMT, USP39, CLIP1, TAF1, EIF3A,
RAN, ACTR2, RPL36, TFPI, RPS3A, EIF4B, AKR7A2, SF3B5, MSI2, PECR, VMA22, CSNK1D, ZFP14, VANGL1, PCDHA5, KRR1, PHGDH, NBN, SMAD6, DCK, STX4, CDH17, MAP2K2, ZC3HAV1, SNAP23,
PRRC2C, BRD2, ATXN3, CPSF1, NONO, RPS3, PPP2R1A, NCBP1, STAU1, PRPF19, SINHCAF, H3-3A, HNRNPD, HK2, SUB1, ATP5F1B, SUPV3L1, IDI1, PSMA3, FKBP4, ARRB1, PRKAA1, EFTUD2, RNF213, EIF3H,
BCLAF1, CENPE, FUBP3, TFRC, PPT1, IKBKB, GP1BB, NPAS2, CD81, MCM2, HCK, HP1BP3, APC, C11orf58, DYNC1H1, RORB, HBA2, TKT, RNF11, ITSN1, RRP12, BRMS1L, UBE2L3, PGAM5, RRP1B,
ACTBL2, UBL5, KRT1, AKAP8, TRANK1, PAFAH1B2, H2AJ, SNRPD1, RPA2, PKMYT1, GABARAPL1, C1QBP, WEE1, CDH6, DMWD, CWC22, DDX21, PSMA5, PRPF6, NAPA, TMEM94, RRP15, LTV1, MAGEB2, ZNF687,
GALK1, DDX3X, BOLA2, AIMP2, FAF1, PCDHB8, NKX1-1, GGCT, KHSRP, H4C6, GAK, KANK1, POLR2B, IPO5, USP1, EEF1A2, RAD51AP1, CDK12, SAPCD2, CRTAP, SEPTIN7, UBR1, MIER3, PPP2R2A, CDKN2A,
POLR1E, RTCB, MELK, PCDHB12, RNF2, HIRIP3, CNP, FERMT3, GNPAT, NARS1, MRPL44, HSPE1, RBMX, EIF3J, CACNA1A, SND1, EIF4G1, RPS27L, PRPF8, PCDHB14, MBNL1, SDAD1, WDR18, ATP5F1A, TCEAL1,
HADHB, LCK, H2AC4, FBL, RBBP7, WDR36, PES1, IGF2BP2, MRPS9, ZYX, RBFA, NKAP, KIF2C, PPP1CB, CDH11, PCDHGA3, PFDN2, WRN, MIDEAS, CCT7, IPO4, FAT3, ANP32A, GABARAPL2, KPNA3,
PRDX2, TRMT2A, CDK7, SSBP1, ACTG1, TK1, PSMB2, GTPBP10, PPM1G, CDYL, CTSD, EIF3G, PSME3, MTA3, CBX3, TCERG1, RPL15, LASP1, CDKN1A, ANXA2, PCDHB4, WWP1, RPS15, TEC, GRAMD1A,
ACTC1, KRT16, RREB1, EBNA1BP2, HIPK1, HMGA1, MCM7, ARPC5, ALDH18A1, PDCD11, AIMP1, RAVER1, RPL41, XRCC5, PCDH9, TAF1B, TUBA1A, C2CD5, CTSH, CDH15, PABIR2, TSLIG3A, ZC3H4, AFF4, EIF3K,
SNRPE, UBE4A, CDH5, PDLIM5, IRS1, RAP1B, SAP18, FLNA, STON2, FIBP, KCMF1, NQO1, TCEAL7, ZNF217, PCDH8, NAPG, PPP2CB, EIF2S3, YBEY, SRRM2, WWP2, HNRNPK, TLE1, ATXN2L, ACTR5,
XPO1, CAMKK2, MNAT1, POT1, RPS17, RPL19, RPL13, PCDHGA1, BRD4, DCAF6, NAF1, AGFG1, ZRANB2, SEC23B, SNRPC, ACSM3, S100A8, IQGAP1, SRC, IMPDH2, PCDHA7, PPP1CA, FLNC, NOP9, SUMO1,
FAM151B, HMGB3, UBB, ACP1, TOP2A, IK, EPB41, RPS6, MYO18A, PPIB, SHANK3, PHLPP1, RAC1, ACTR3, U2AF2, ANKHD1, RBM4, CWC27, RPAP1, APLP1, MTREX, AP2S1, PHRF1, SKIC3, MAP4,
QKI, RPS10, ZNF717, LIG3, EIF6, PRPF4, SGPL1, SART3, EIF2S2, RBM3, LDHB, DACT1, ACOT9, MTOR, RNF7, LRRC1, DHX57, NLK, TOX4, TUBB, SF1, SERPINB3, TMED7, SRPRA, MRPL13,
SSRP1, NTPCR, SOST, RPL11, PIK3R2, PSMD13, MCM3, UCK2, DDX39B, CDH18, EPHB4, TUBB4B, COPB1, RCOR1, FRYL, DOK2, ZNF33A, SKIC8, CDK11B, MPP1, NMT2, PRICKLE3, RPS27, PPA1, SAP30,
EP300, HADHA, PNP, PICALM, CDH7, FUS, PCDH20, MYBBP1A, DDX17, BZW2, VCL, PEG10, DDX1, HSDL2, PTBP1, RPS6KA5, SRM, SMG1, KIF20B, TUBA4A, SHC1, IGHG1, AMPD2, SRSF5, ZNF875,
CKAP5, COPS3, ASPH, NSMAF, RPS4Y1, ZC3H18, CHD7, DHX16, SRRM1, RAD54L2, RPL18, PAXIP1, HNRNPA2B1, IKZF1, NUDC, RNH1, PPP2R5E, SPAG9, NQO2, PDPK1, DIAPH1, PRKCQ, TUBA1C, HOXC9, ANGPT2,
LRRC47, PDCD2L, HIP1R, CCNL1, TCOF1, TUBB6, GANAB, SRP14, ALDH1B1, MYH10, IARS1, RPP30, YWHAQ, MBD2, PSMG2, PSMA2, KRT5, KIT, PTPN13, PCDH11X, H2BC11, PPAN, ARK2N, VTA1, MYL12B,
ZNF512B, ZNF827, UTP14A, HNRNPM, HNRNPH1, CLNS1A, HSPA8, BAG2, PCDH7, SQSTM1, LUC7L, HSPA5, PCDHA13, SNAP29, NRDC, RPS19, SMC2, NAA38, SMAD9, VARS2, AP3M1, TBL1XR1, MCM6, FBRS, GFPT1,
DHX30, RPL27A, HDAC2, MLLT1, SMR3B, GADD45GIP1, KDM5A, MRPL9, MTHFD1, MAPK6, PUM1, CHEK2, NUMA1, NUP205, VASP, HSP90AB1, EIF4A2, MAP4K2, QARS, CTBP1, MRPS35, SIPA1, ARF6, TUBA1B, PWWP2A,
RPS15A, PCDH18, RRAD, RPL8, POLR2G, KDM4A, RBM42, PCDHB2, UBE2M, SRSF9, KIF21B, YWHAB, GABARAP, MOXD1, CDHR1, KRT9, AGO3, PCDHA6, RPS6KA3, NRF1, SMARCC1, ERCC8, PTPN23, SNRPF, PHB2,
TBP, PSMB5, SLC3A2, YARS1, HMGB1, PCDH11Y, CLTC, DHX15, ANAPC7, KRT19, HBE1, PLS3, PCDHGC5, MYL6, WDR26, GLB1, NCAPD2, PPP1R13B, H3-4, TAF1C, CIC, STIP1, TANK, ESYT1, SERBP1,
RPL27, RCC2, FEN1, PPP2R2D, CAMK2G, MPP2, FUBP1, HSPA9, PCGF1, RPL22, PPP2CA, DHX9, TFAM, POLR1C, FBXL5, PDCD6, ARPC3, KMT2A, ZNF592, YTHDF2, MYL12A, GFM1, HNRNPH2, H2AZ2, ACTA1,
PPIA, ADGRB1, CELSR3, NASP, VDAC2, EIF4E, PFKFB4, ULK3, HAGHL, PRKDC, SMC4, CTNND1, TNIK, CSN1S1, RXRA, RFC1, STBD1, SIK3, COASY, SFN, RAP2B, EIF3D, LMO4, STAMBPL1, SRBD1,
TRERF1, PITPNA, MRPS22, FBXL15, CCT5, EHHADH, NAA15, SMC3, TARBP1, PCDHA4, PPP2R1B, CHEK1, CNBP, PSMD2, TOP1, MRPS6, XRCC6, MASTL, SIN3B, ADD1, ARF1, ZMYM3, FDFT1, RSU1, PRNP,
PLOD1, LCP1, MAP3K2, GAPDH, YBX1, TMED2, MARCKS, SHQ1, GNAI3, EEF2, HSPG2, USP7, CDH24, CDH3, POLR2I, CPVL, GSE1, RPS28, AZGP1, SEC11A, ZNF784, EIF3E, PFN1, ILF3, KRT2,
SPSB3, PSMB3, CHD4, PAICS, TMX1, MRPL17, ABCE1, OGA, CDK5, CLIC5, AP3B1, KIF5C, STMN1, VPS28, THOC2, PIP4K2B, BRCA1, PARD3, ECPAS, NUP214, EIF2AK4, HNRNPA0, GPKOW, SUPT5H, EPB41L1,
PSMD1, MTA2, PCDHGB2, RPL35, TERF2, G6PD, GTF2B, POLR2C, PARP12, CCDC85C, HNRNPLL, MTA1, TRMT112, FKBP3, GNB1L, H2BC12L, ENO1, SEPTIN2, STAT5B, RPS24, TNRC18, PTPN11, UBE2NL, KPNA2, LONP1,
PLXNA3, PUM3, USP34, TMEM214, CCT6A, MDN1, DYNLL1, PCDHB6, MAPKAPK2, HNRNPA3, DCAF7, PHF5A, RPS9, RRBP1, YWHAG, BMP2K, GPATCH8, SAP130, WDR20, KPNA6, PTPRK, MDH2, GTF2I, BTRC, LEPR,
CAD, PCDHA11, STOM, PABPC1, ZNF609, EMSY, MRPL12, JUN, CHAMP1, EPN1, ANP32B, DNAJC7, TAOK3, SRSF4, XPO5, ZNF44, CHCHD3, NRP1, PRPS2, EIF3F, NPM1, EPS15L1, ANXA1, ARID1B, LARS1,
FGF2, PDIA6, PRKAB1, RAB7A, CDK13, WDR77, PKM, EHMT2, LRRC59, PSMD3, ZW10, GPHN, CSDE1, NRBP1, RPL10, PDHA1, NOP2, ACADM, HBG2, GATAD1, TOMM34, USP15, HCFC1, RAB11B, AAK1,
MAP3K4, DDB1, CALM1, UBR4, GATAD2A, PEX5, HLF, RASSF10, EIF4A3, RPL17, PAFAH1B3, H2BC13, ZNF787, PCDHGC4, AURKA, PRDX6, KHDRBS2, SNRPB2, HEATR1, TLK2, SUZ12, PDCD5, SUPT4H1, BCL11A, SETD2,
PDCD10, HDLBP, ATF1, CCDC158, TTLL12, COPA, AHNAK, GCA, BMI1, ODC1, ZNF546, EEF1B2, PCGF5, GTF3C3, KRI1, NAT10, GH1, ZNF71, TPR, RPL24, PKN3, PDS5A, ARCN1, EPB41L2, HSPA6,
PRPF3, SLK, UBE2O, PSMD12, ITGA5, CSNK1G3, KRT31, PCDHA8, RASSF9, CCT2, PCDHGA2, LSM3, CBL, RPL5, PGD, SUMO2, MACROH2A1, PPP1R9A, RPS6KB2, GNB1, TRMT61A, NDUFA9, HSPA12A, ANKRD26, HSD17B10,
DNM2, HSPB1, EIF3CL, PUS7, FASTKD2, SLC25A4, DVL1, UBC, IGF2BP3, TSEN54, ASF1A, GLRX3, HBZ, PSME3IP1, SNRNP70, HMGB2, CORO1B, GRN, CDH13, RANBP9, LSM12, RPL6, NHP2, PAK4, CNN3,
EIF2B4, PLK1, PRDX3, NFIL3, PGGT1B, GART, PCDHGA11, DUS3L, BOP1, FGFR1, EIF2B2, CWF19L1, PDCD6IP, MOV10, SF3B3, EIF5, RCOR2, CENPB, RUVBL2, IMP3, ATG7, SDC2, POLR1A, CPSF6, BID,
HSPD1, TMED1, SEC16A, RPLP2, PUS1, THRAP3, CLTB, NELFE, PCMT1, ZNF267, MAP3K3, YAF2, POLR3A, TNFRSF14, RPS4X, RFC4, G3BP2, AURKB, PI4KA, HIP1, PCGF2, HKDC1, ING1, NOP58, ZMYND8,
PRKCD, ZMYND11, UBE2N, PCDHGB1, ADNP, CHCHD2, POP5, PTK2B, SNRNP200, SPEG, CHMP4B, RPLP0, ACTB, STK11, PPIL1, EIF2AK1, PCDH10, IKZF2, MRTO4, SRP9, GPN3, EPRS1, RYBP, CIRBP, RPL7A,
DOK1, SLC2A1, EIF3B, MBD3, PSPC1, RPS23, MRPL58, SNCAIP, JMY, DNMT1, ERH, KPNB1, TARS1, PABPC4, ILF2, CHMP2A, CWC15, PRPF31, BRMS1, MAPK9, KRT6A, RACK1, SUPT6H, AFDN, PHC3,
PCDHB1, YWHAZ, FN1, NME2, PSMC6, MBD4, POLDIP2, TSLIG3B, UBA52, PRKAB2, COPE, TP53BP2, RIPK2, LIMK2, RPL31, PPIH, DOCK7, SAR1A, VARS1, PKN1, LRPPRC, WDR1, SCAF4, PCDHGB6, GFM2,
PSMA4, ACO2, STK16, SNX2, TJP2, RTRAF, ERCC6, NCK2, IST1, DDX42, EEF1D, SACK1A, CCT4, RBM14, PABPN1, DCHS1, MYH9, PHB1, ZCCHC3, BCR, ZNF521, ESD, TRIM11, ADAM28, RPL26,
ERLIN1, P3H1, ASCC3, ALKBH2, RPS6KA1, SNX3, SPOUT1, BTK, STRAP, PPP1R9B, VBP1, LYN, PYCR2, MAPK14, NUDT21, NUP188, PPP1CC, RSL1D1, PCDH1, AP2M1, SAP30BP, PPP2R2C, ZFR, BRD3, ITGAV,
HNRNPAB, VDAC1, RPL29, HMGN5, MCRS1, LMNA, HNRNPA1, SRSF7, H1-3, PCDHGC3, API5, ASAP1, ING2, FAU, ARID5B, TERF1, AP3S1, FGF1, GNB5, PSMD11, PCDHA3, CD2AP

Set: CSNK2B
casein kinase 2, beta polypeptide. This gene encodes the beta subunit of casein kinase II, a ubiquitous protein kinase which regulates metabolic pathways, signal transduction, transcription, translation, and replication. The enzyme is composed of three subunits, alpha, alpha prime and beta, which form a tetrameric holoenzyme. The alpha and alpha prime subunits are catalytic, while the beta subunit serves regulatory functions. The enzyme localizes to the endoplasmic reticulum and the Golgi apparatus. Two transcript variants encoding different isoforms have been found for this gene. [provided by RefSeq, Sep 2013] (NCBI Entrez Gene Database, 1460)
Link: http://www.ncbi.nlm.nih.gov/gene/1460
